# GO0006289 nucleotide excision repair

Organism: Rattus norvegicus
Source: miEAA, miRWalk GO mature

microRNAs (6):
rno-miR-21-5p, rno-miR-30a-5p, rno-miR-30b-5p, rno-miR-30c-5p, rno-miR-30d-5p, rno-miR-30e-5p
